# learning or memory

Organism: Sus scrofa
Source: Gene Ontology annotations
Aspect: biological process
Evidence codes: IEA electronic annotation; ISS sequence or structural similarity

The acquisition and processing of information and/or the storage and retrieval of this information over time.

Genes annotated directly (2):
- BGLAP (bone gamma-carboxyglutamate protein): involved in, ISS
- MEF2C (myocyte enhancer factor 2C): involved in, ISS

Genes annotated directly: involved in, IEA (11):
AGER APP CCL11 CHRNA7 CLN3 EP300 EPHB2 GATM GPRASP3 GRIN2A PSEN1

Further genes annotated to more specific terms (51):
A0A287A4G3 A0A8W4FHF6 A0A8W4FMA6 APOE ARC ATAD1 ATXN1 ATXN1L BRSK1 CAMK2N1 CAMK4 CHRD CHRNB2 CLSTN2 CPEB3 CUX2 DEAF1 DRD1 EGR1 EIF4EBP2 EN1 FOXB1 FOXO6 GHSR GPR88
HTT KLK8 MAP1A MAPK8IP2 MDK MECP2 NETO1 NEUROG1 NFATC4 NLGN3 NPAS4 NRXN1 NRXN3 NTRK2 PLN PTN RAPGEF3 RGS14 SHANK1 SHANK2 SLC1A1 SLC8A3 STRA6 SYNJ1 TAFA2
TIFAB

Identifier: GO:0007611
Parent terms: is a behavior; is a cognition
Child terms with annotated genes: learning (37); memory (29); learned vocalization behavior or vocal learning (5)
